Organism: Schizosaccharomyces pombe
Source: Gene Ontology annotations
Aspect: molecular function
Evidence codes: IBA biological aspect of ancestor

Genes annotated directly (2):
- SPOM_SPAC23H3.11C: enables, IBA
- ghs2: enables, IBA

Further genes annotated to more specific terms (22):
- adg3 (beta-glucosidase Adg3)
- agl1 (maltose alpha-glucosidase Agl1)
- agn1 (cell wall glucan endo-1,3-alpha-glucosidase Agn1)
- agn2 (glucan endo-1,3-alpha-glucosidase Agn2)
- bgl2 (glucan beta-glucosidase Bgl2)
- eng1 (cell septum surface endo-1,3-beta-glucanase Eng1)
- eng2 (endo-1,3(4)-beta-glucanase)
- exg1 (cell wall glucan 1,6-beta-glucosidase Exg1)
- exg2
- exg3 (cell wall glucan 1,3-beta-glucosidase Exg3)
- gls1
- gls2 (glucan 1,3-alpha-glucosidase Gls2)
- gto1 (alpha-glucosidase)
- gto2 (alpha-glucosidase)
- inv1 (external invertase, beta-fructofuranosidase Inv1)
- inv2 (beta-fructofuranosidase)
- mal1 (maltase alpha-glucosidase Mal1)
- meu17 (glucan-alpha-1,4-glucosidase)
- psu1 (beta-glucosidase Psu1)
- psu2 (beta-glucosidase Psu2)
- SPOM_SPBC1683.04 (glycosyl hydrolase family 3)
- SPOM_SPBP23A10.11C (circularly permuted 1,3-beta-glucanase)

GO term: glucosidase activity
Catalysis of the hydrolysis of glucosyl compounds, substances containing a group derived from a cyclic form of glucose or a glucose derivative.
Identifier: GO:0015926
Parent terms: is a hydrolase activity, hydrolyzing O-glycosyl compounds
Child terms with annotated genes: beta-glucosidase activity (11); alpha-glucosidase activity (11)
